# gangrene

Organism: Homo sapiens
Source: Rat Genome Database disease ontology annotations
Evidence codes: IAGP association of genotype and phenotype

Death and putrefaction of tissue usually due to a loss of blood supply.

Genes annotated directly (1):
- AGXT (alanine--glyoxylate aminotransferase): IAGP from ClinVar PMID:25741868

Identifier: DOID:9001699
Parent terms: is a Necrosis
